Organism: Canis lupus familiaris
Source: Gene Ontology annotations
Aspect: biological process
Evidence codes: IEA electronic annotation

Genes annotated directly (1):
- TIE1 (tyrosine kinase with immunoglobulin like and EGF like domains 1): involved in, IEA

GO term: branching involved in lymph vessel morphogenesis
The process of the coordinated growth and sprouting of lymph vessels giving rise to the organized lymphatic system.
Identifier: GO:0060854
Parent terms: is a branching morphogenesis of an epithelial tube; part of lymphangiogenesis
